Organism: Homo sapiens
Source: Probes & Drugs

Targets (51):
- HRH1 (histamine receptor H1): antagonist; biochemical pActivity 10.31; cellular pActivity 9.85; drug target
- HRH2 (histamine receptor H2): cellular pActivity 6.44
- OPRK1 (opioid receptor kappa 1): biochemical pActivity 6.23
- CYP2C19 (cytochrome P450 family 2 subfamily C member 19): biochemical pActivity 5.0; cellular pActivity 6.22
- TP53 (tumor protein p53): biochemical pActivity 4.85
- ADRA1A (adrenoceptor alpha 1A): biochemical pActivity 7.63
- KCNH2 (potassium voltage-gated channel subfamily H member 2): biochemical pActivity 7.1; cellular pActivity 6.49
- HTR6 (5-hydroxytryptamine receptor 6): cellular pActivity 7.28
- P2RX7 (purinergic receptor P2X 7): allosteric modulator
- TMEM97 (transmembrane protein 97): biochemical pActivity 7.6
- CYP3A4 (cytochrome P450 family 3 subfamily A member 4): biochemical pActivity 5.3
- MTOR (mechanistic target of rapamycin kinase): cellular pActivity 4.7
- MLNR (motilin receptor): biochemical pActivity 4.91
- CHRM1 (cholinergic receptor muscarinic 1): biochemical pActivity 7.7
- OPRM1 (opioid receptor mu 1): biochemical pActivity 5.26
- HTR1A (5-hydroxytryptamine receptor 1A): biochemical pActivity 5.45; cellular pActivity 4.72
- DRD3 (dopamine receptor D3): biochemical pActivity 7.7; cellular pActivity 8.36
- HTR2A (5-hydroxytryptamine receptor 2A): biochemical pActivity 7.26; cellular pActivity 7.5
- TSHR (thyroid stimulating hormone receptor): biochemical pActivity 4.5
- ADRB2 (adrenoceptor beta 2): biochemical pActivity 4.91
- HTR2C (5-hydroxytryptamine receptor 2C): cellular pActivity 7.14
- HTR2B (5-hydroxytryptamine receptor 2B): cellular pActivity 7.44
- SCN5A (sodium voltage-gated channel alpha subunit 5): cellular pActivity 4.85
- LEF: biochemical pActivity 4.9
- ADRA2B (adrenoceptor alpha 2B): biochemical pActivity 6.32; cellular pActivity 6.68
- HTR1B (5-hydroxytryptamine receptor 1B): biochemical pActivity 6.56
- SLC6A2 (solute carrier family 6 member 2): biochemical pActivity 5.25; cellular pActivity 5.51
- SLC22A1 (solute carrier family 22 member 1): cellular pActivity 5.31
- CYP2C9 (cytochrome P450 family 2 subfamily C member 9): biochemical pActivity 4.5
- ADRA1D (adrenoceptor alpha 1D): cellular pActivity 7.66
- CHRM5 (cholinergic receptor muscarinic 5): biochemical pActivity 7.56; cellular pActivity 8.15
- ADRA1B (adrenoceptor alpha 1B): biochemical pActivity 7.26
- ADRA2C (adrenoceptor alpha 2C): biochemical pActivity 6.46; cellular pActivity 7.44
- CHRM4 (cholinergic receptor muscarinic 4): biochemical pActivity 7.27; cellular pActivity 8.13
- CHRM3 (cholinergic receptor muscarinic 3): biochemical pActivity 6.58; cellular pActivity 7.74
- SLC6A4 (solute carrier family 6 member 4): biochemical pActivity 5.56
- DRD2 (dopamine receptor D2): biochemical pActivity 5.92; cellular pActivity 7.11
- MC3R (melanocortin 3 receptor): biochemical pActivity 4.62
- HRH3 (histamine receptor H3): biochemical pActivity 4.88
- CACNA1C (calcium voltage-gated channel subunit alpha1 C): cellular pActivity 4.77
- SIGMAR1 (sigma receptor chaperone 1): biochemical pActivity 8.0; cellular pActivity 7.66
- THPO (thrombopoietin): biochemical pActivity 5.0
- ADRA2A (adrenoceptor alpha 2A): biochemical pActivity 6.45; cellular pActivity 6.95
- MC4R (melanocortin 4 receptor): biochemical pActivity 4.53
- CYP2D6 (cytochrome P450 family 2 subfamily D member 6 (gene/pseudogene)): biochemical pActivity 5.6; cellular pActivity 5.52
- GHSR (growth hormone secretagogue receptor): biochemical pActivity 5.46
- NR1I2 (nuclear receptor subfamily 1 group I member 2): biochemical pActivity 5.44
- CHRM2 (cholinergic receptor muscarinic 2): biochemical pActivity 6.93; cellular pActivity 6.68
- DRD1 (dopamine receptor D1): biochemical pActivity 5.86; cellular pActivity 5.96
- ADRB1 (adrenoceptor beta 1): biochemical pActivity 4.59
- SLC6A3 (solute carrier family 6 member 3): biochemical pActivity 5.87; cellular pActivity 6.22

Compound: clemastine
